Organism: Xenopus tropicalis
Source: Gene Ontology annotations
Aspect: molecular function
Evidence codes: IEA electronic annotation; ISS sequence or structural similarity

Genes annotated directly (2):
- osgepl1 (O-sialoglycoprotein endopeptidase-like 1): enables, IEA; ISS
- osgep (O-sialoglycoprotein endopeptidase): enables, IEA

GO term: tRNA N(6)-L-threonylcarbamoyladenine synthase activity
Catalysis of the reaction: L-threonylcarbamoyladenylate + adenine(37) in tRNA = AMP + N(6)-L-threonylcarbamoyladenine(37) in tRNA.
Identifier: GO:0061711
Synonyms: N(6)-L-threonylcarbamoyladenine synthase activity; t6A synthase activity
Parent terms: is a acyltransferase activity, transferring groups other than amino-acyl groups; is a catalytic activity, acting on a tRNA
